Organism: Homo sapiens
Source: miEAA, NPInter mature

microRNAs (26):
hsa-miR-1251-5p hsa-miR-1267 hsa-miR-144-3p hsa-miR-150-3p hsa-miR-15a-3p hsa-miR-15b-3p hsa-miR-198 hsa-miR-28-3p hsa-miR-302c-3p hsa-miR-3065-3p hsa-miR-3139 hsa-miR-3183 hsa-miR-3199 hsa-miR-326 hsa-miR-330-3p hsa-miR-379-3p hsa-miR-4257 hsa-miR-4275 hsa-miR-4285 hsa-miR-4292 hsa-miR-497-3p hsa-miR-520a-3p hsa-miR-525-3p hsa-miR-542-3p hsa-miR-616-3p
hsa-miR-708-3p

microRNA set: INMT
